Organism: Homo sapiens
Source: Gene Ontology annotations
Aspect: biological process
Evidence codes: IEA electronic annotation; ISS sequence or structural similarity

Genes annotated directly (2):
- CYP1B1 (cytochrome P450 family 1 subfamily B member 1): involved in, ISS; IEA
- FOXE3 (forkhead box E3): involved in, IEA; ISS PMID:17064680

GO term: trabecular meshwork development
The progression of the trabecular meshwork over time, from its formation to the mature structure. The trabecular meshwork is a fenestrated endothelial-like tissue situated at the intersection of the cornea and the iris. The trabecular meshwork provides drainage for the aqueous humor.
Identifier: GO:0002930
Parent terms: is a tissue development; is a animal gross anatomical part developmental process; part of camera-type eye development
